Organism: Homo sapiens
Source: Enrichr library BioPlex 2017
Set type: proteins that physically interact with the named protein or belong to its complex
Resource: http://bioplex.hms.harvard.edu/

Genes (17):
- ANAPC16 (anaphase promoting complex subunit 16)
- ANAPC2 (anaphase promoting complex subunit 2)
- ANAPC5 (anaphase promoting complex subunit 5)
- CDC23 (cell division cycle 23)
- CDC27 (cell division cycle 27)
- GAB1 (GRB2 associated binding protein 1)
- GAB2 (GRB2 associated binding protein 2)
- GAREM1 (GRB2 associated regulator of MAPK1 subtype 1)
- IFNAR2 (interferon alpha and beta receptor subunit 2)
- ITCH (itchy E3 ubiquitin protein ligase)
- PTPN23 (protein tyrosine phosphatase non-receptor type 23)
- SNX18 (sorting nexin 18)
- STAMBP (STAM binding protein)
- TNIP1 (TNFAIP3 interacting protein 1)
- TRIM68 (tripartite motif containing 68)
- USP8 (ubiquitin specific peptidase 8)
- ZSCAN21 (zinc finger and SCAN domain containing 21)

Gene list: GRAP2
